# Bipolar Disorder

Organism: Homo sapiens
Source: Enrichr library DisGeNET
Set type: genes associated with a disease
Resource: https://www.disgenet.org

Genes (835):
FBXL3, HOMER1, NUP98, PRODH, MAP2, SLC25A20, CTLA4, SLC17A6, P2RY1, ITIH3, DIXDC1, PSMG1, BPI, CNNM2, PDLIM5, SYP, GRIK1, SLC17A7, CHRNA7, PROK2, CIT, SOS1, PRSS35, PPARD, TSHZ1,
EHHADH, POU3F2, MMP10, AVPR1B, LINC01592, ST6GALNAC1, MIR1908, NTF3, TCF3, TPH2, DAO, CPNE8, LINC01748, FTO, LEP, CDH17, SLC4A4, PDE4B, ADM, TRPC3, SNED1, CHRNA2, ADCY9, PDE10A, TXNRD1,
ITGAM, RXRG, NOS2, GABRA4, TEMPS, CAMKK2, PI4K2B, RASGRP1, IL1B, LMO3, NEFL, CACNA1C-IT3, GOT2, LHFPL3, ADCYAP1R1, LBX1, MIR137, PHOBS, LDHA, GAD2, TTLL6, ROR1, DKK4, ARHGEF10, SRRT,
GRIN1, GPRC5D, TRPC4AP, HSP90B1, BRAP, SOX2-OT, ELAVL2, KMO, CAMK2A, SLC25A6, MAPK1, LTN1, HLA-E, IGF1, MARCKS, HRAS, NT5C2, PPP1R9B, CALR, LHX5, BRS3, GSTM1, NDUFV2, SIGMAR1, CXCL8,
ACKR3, SULT2A1, ABCA13, PCNT, TSHB, GAL, TRPC7, RASAL2, SYNE1, RAPGEF5, EMX2, SEZ6L, PLA2G2A, MAU2, CRY1, C9orf72, WHRN, LMAN2L, TMPRSS13, CCDC102B, ACSL4, SEPTIN11, DPY19L3, RNLS, GPX3,
SLC4A10, WASF1, BCL2, CPLX1, ITIH1, SPCS1, NOS1AP, IL2RB, NPTX1, NDUFS1, TSPO, PER3, MIR499A, MMP3, YWHAZ, HSPA4, HTR1E, DAG1, ATF4, S100A11, GIGYF1, EVC, PTPRG, SERPINA1, GCH1,
HSD17B6, RABGEF1, ERVW-1, MIR708, AKR1C4, SLC8A1-AS1, BHLHE40, NFIX, TAP2, KAT5, KSR2, UCP2, PPID, ERVK-19, RBMS3, TLR1, LMO7, GPC6, PSPN, BID, MAGI2, MIR2682, AS3MT, ATP2A2, ITGA9,
MPPE1, SCN8A, HCAR3, CAT, FMR1, PCDH12, TIMELESS, AFG1L, ACTB, YWHAH, SHOX2, KCNA3, DGKB, FAT1, AGT, BMAL2, SLC1A4, PPP3CB, MAPK3, ARHGEF15, SIRT1, RORA, CHL1, SHANK3, HLA-DRB1,
ABCA1, NOS1, OPN5, DRD1, OR10A4, CHRNB3, PPP1R9A, SORL1, ATP1A1, DHH, KCNQ2, NLGN1, TAAR6, AVP, MIR497, TLR5, PIP, MAOA, GRIN3A, FABP7, TRAF3IP2-AS1, PHF7, FYN, MTHFR, MTHFD1,
SCZD10, SOD1, FNDC3A, LARS1, DLG4, DIO2, CHRM2, NFKB1, S100B, GRIA1, ACADS, NTF4, GPRC5C, BCL9, FADS2, HIP1R, SLC5A3, SLC1A3, DORIP1, P2RX5, IMPA2, RERE, SOD2, SPTLC1, NR1D1,
ST8SIA2, HTR5A, ASTN1, PDYN, GDNF, ENDOU, MSMB, MBL2, FGF20, ABI3BP, PLA2G1B, HLA-G, GABRR1, LINC02033, TCF4, GADL1, CUBN, TSNAX, TRIM26, UBC, NEK7, CEP85L, ADCY8, ERVK-11, CD36,
GABRR2, GABRR3, CXCR6, HSPA14, KLK8, GABRB3, CA2, SNRNP70, S1PR1, NEK4, MDGA1, CLOCK, HPGDS, ESR1, GLO1, ETNPPL, NR3C2, GLYAT, POGLUT2, TOP6BL, NRGN, DLX4, GSTT1, SPR, FKBP1AP4,
POU3F1, CSNK1D, MIR212, VEGFA, EIF2B1, TLL2, AKT1, MTR, APOE, SRSF3, DOCK9, NRG1, THOP1, PLCG1, TUBA8, BMAL1, TLR2, DAOA, DEPTOR, SSTR5, PPP1R1B, IGFBP2, GRIA2, ADCY3, HSPD1,
FKBP1AP3, CACNA1C-AS4, MYO1H, PLA2G4A, COMT, ALOX12, TPO, NOD2, NPAS3, IPO8, CACNB2, ASCC2, ARFGEF2, IL1A, PRKCI, HTC2, DNAJB1, DEFB1, RELN, DLG3, FGF17, CHMP1B, HSD3B2, FKBP5, VIP,
NTNG2, RORB, ATF5, HINT1, PLA2G10, P2RX3, SLC6A3, PDE9A, CUX2, ADCYAP1, UXS1, SDCCAG8, MINDY2, EGFR, HTR2C, BDNF, GNAL, PTPN5, VDR, BRCA2, REN, CARTPT, TACR1, SELENBP1, HCAR2,
ACE, CNR1, RASGRF1, NFYC, LINC01121, GNL3, NDUFA6, PPP3CC, APP, NRG3, GRM4, GRM5, NDUFV3, FKBP1AP1, SAT1, CRY2, PHETA1, SLC39A3, SCZD12, MLLT3, MST1, P2RX1, PVALB, BRD1, TRIM42,
PTPA, CACNB3, ITIH4, HTR1B, LARS2, LRRTM4, LMX1A, RFX4, PREP, G6PD, PROM1, GRIK4, SLC25A4, MCHR1, TSNAX-DISC1, RPGRIP1L, EIF2S2, GNAZ, CNTNAP2, PDE4A, HTR7, LPAR2, SNAP25, IMPACT, CDH7,
MIR195, BIVM, SLC22A16, AVPR1A, CALM2, DGKH, PLCB1, PSD, MC5R, MGAT4A, MBD5, LAMP3, MMP9, HLA-DRB4, DOK5, SP4, CADM2, KCNN3, NR4A2, FKBP1AP2, PCDHA1, CCKAR, MIR34A, GPRIN2, MYO5B,
P2RY2, PRIMA1, KCNQ3, FAAH, BHLHE41, ANK3, CACNG5, GSTZ1, DUSP6, FABP5, WFS1, ZDHHC8, GPR78, RAP1A, USP46, LAMC2, ADD3, CCL2, ADRB2, GRIK2, HSD52, GSK3B, ARHGAP8, MCPH1, MIR9-2HG,
GRAMD1B, PFKL, SLC6A13, TAC1, DRD4, PFKFB3, DDC, GPR50, RAC1, INPP1, CHRFAM7A, MXD1, EXOSC6, NCS1, PIK3CA, CSMD1, SEC24C, SSTR4, NR2E1, ENDOV, CRP, SLC1A2, TBX1, CACNA1A, PPIEL,
PAH, PON1, PSEN2, CAV2, CLEC10A, DSCAM, ALOX12P2, FOXP3, CYTH4, GRIN2C, GABRB1, NOTCH4, CRHBP, TRPM2, IFT27, KLF6, SLITRK2, SLC6A4, S100A10, MIR29C, MZB1, NCAM1, VTN, SYNGR1, TGFB1,
MFGE8, TRPV6, CACNA1D, GRM3, CBS, F9, NOS3, PLCB4, TLR6, CAV1, GAD1, EIF2B2, MIR149, HTR1A, PIK3C3, EGR2, BDKRB2, CALB1, CBLIF, FZD4, MT-ND1, ACTL7A, CD40, NDUFV1, GFAP,
AKR1C3, DAXX, NANOS3, STX2, C11orf21, FAM178B, HDAC9, MLC1, PGP, HTR3B, OTX2, DBNL, GRIN2A, TH, ERBB4, SLC1A6, BCR, TERF2IP, ADCY2, P2RX2, GABRA1, HPN, ABCB1, MTRR, DPYSL2,
PGAM1, MT-ND4, TOM1, BDNF-AS, LINC02694, GAP43, RARRES2, TGM2, MAOB, STAR, MAPK8IP3, MTERF4, NDST3, CRHR2, MDD1, ARRB2, PIP4K2C, GLT8D1, NR4A3, GABRG1, PTK2B, PROKR2, DAZAP1, PRR5-ARHGAP8, PBRM1,
DRD5, EGR1, NBEA, MIR137HG, KMT2D, SNU13, ADCY1, NTNG1, AMD1, NCOR2, DBN1, CRHR1, RNF41, ADARB1, CREBBP, HIF1A, ARHGEF7, SLC18A2, KCTD12, SET, BORCS7-ASMT, PER2, CREM, CACNA1C, NRN1,
RPN2, AKAP10, ASCC1, NNMT, MIR504, IL17C, IFNA1, CACNA1B, IFNA13, PCLO, INS, CDSN, HPSE, SLIT1, FGFR2, GSK3A, UHMK1, PIK3C2A, VGF, DLX1, ERDA1, PRKAR1A, APOB, NRAS, CA5A,
DRP2, MCTP1, ASIC2, VAPA, PRPF6, NPAS2, MIR146A, GRIK3, HTR2A, DAOA-AS1, RASIP1, TNR, XBP1, HSPA5, GABRA5, NCAN, SYN3, CPLX2, FAM177A1, LINC00243, MC2R, PALB2, POMC, PPP2R2C, ZNF804A,
GSS, IL1RN, CREB1, TNF, NR3C1, CHRNA6, SLC25A26, IFNG, CSNK1E, ADRA1A, TPH1, TDO2, ATP1A2, HTR4, ITPR1, MACROD2, APOD, IMPA1, DNAH8, FBLN1, NEFM, RACK1, RTN4, SRSF9, HTR3A,
SLC18A1, ADRA2C, PTGDS, GRIA4, ASTN2, ME2, GRIK5, POLG, VIPR2, RGS4, FKBP1A, SLC1A1, CSF2, ITPR3, ISL1, ALDH2, ASMT, DTNBP1, AHI1, YWHAE, CALCA, NRXN1, EPHB2, INTS7, PRKCZ,
PLCXD3, ARHGEF10L, MCHR2, GPR42, PMCH, ADRA2B, ITGA2B, NRTN, DBH, NTRK2, TSPAN8, NTRK1, HCG9, ERBB3, MKLN1, DCLK1, TENM4, BAG1, TRANK1, TYR, HLA-C, DUSP2, CCK, ABCG1, GNB1L,
NAPG, P2RX7, GRM7, CASP8, P2RX4, RFESD, GRIN2B, SYN2, SFRP1, EGR3, DLG2, SORCS2, NFIA, SP8, ADAMTS16, VWA8, ZNF34, DPP10, FOXO3, SP1, PIP4K2A, DRD2, TMPRSS5, GRIA3, MIR144,
SESTD1, SLC12A6, FEZ1, DISC1, CHRM3, CNR2, IL6, GRN, SYNJ1, TLR4, ANKK1, CNTN6, FGFR1, GNB3, GRK3, AKT2, AHI1-DT, DCTN5, NUMB, TCF7L2, EIF4EBP1, SMS, ATP1A3, GABRB2, GRID1,
ST3GAL1, CNTN4, EDNRA, P2RX6, CTNND2, LMLN, DNMT1, CRH, CABLES1, SCZD13, SLC6A2, BCHE, CSMD2, ERBB2, PAWR, EIF2B4, MIR206, ULK4, STAB1, NEDD4, MAGI1, NPL, MAD1L1, MAPT, MIR346,
RASSF7, SST, PGC, PLA2G6, HMGXB4, GABRA3, DRD3, CSRP1, PRNP, TMSB10
